sitosterolemia 1
Homo sapiens, GenCC gene-disease validity submissions

Identifier: MONDO:0020747

Genes (2):
- ABCG5 (ATP binding cassette subfamily G member 5): strong (autosomal recessive, Labcorp Genetics (formerly Invitae)) PMID:11138003 PMID:18441155; definitive (autosomal recessive, Laboratory for Molecular Medicine)
- ABCG8 (ATP binding cassette subfamily G member 8): strong (autosomal recessive, Labcorp Genetics (formerly Invitae)) PMID:11452359 PMID:15375183; definitive (autosomal recessive, G2P) PMID:11099417; strong (autosomal recessive, PanelApp Australia) PMID:11099417
